Organism: Homo sapiens
Source: Enrichr library GO Biological Process 2026
Set type: genes annotated to a Gene Ontology biological process
Resource: http://www.geneontology.org/

Genes (21):
ABCA7, ADAM10, APOE, APP, BIN1, CHRNA7, CLU, FLOT2, GDPD5, GGA3, HAP1, IGF1, NTRK2, PIN1, PRNP, ROCK1, RTN1, RTN2, RTN3, RTN4, SORL1

Gene set: Negative Regulation of Amyloid Precursor Protein Catabolic Process (GO:1902992)
